# sneeze reflex

Organism: Rattus norvegicus
Source: Gene Ontology annotations
Aspect: biological process
Evidence codes: IBA biological aspect of ancestor; IEA electronic annotation; ISO sequence orthology; ISS sequence or structural similarity

A reflex process that expels air forcibly from the mouth and nose in an explosive, spasmodic involuntary action resulting chiefly from irritation of the nasal mucous membrane.

Genes annotated directly (3):
- Nmbr (neuromedin B receptor): involved in, ISS; IEA; ISO
- Mrgprx1 (MAS related GPR family member X1): involved in, ISS; IEA; ISO
- Nmb (neuromedin B): involved in, IBA; ISO

Identifier: GO:0160023
Synonyms: sternutation
Parent terms: is a reflex
